inflammatory response to wounding
Rattus norvegicus, Gene Ontology annotations

The immediate defensive reaction by vertebrate tissue to injury caused by chemical or physical agents.

Identifier: GO:0090594
Parent terms: is a inflammatory response; is a response to wounding
Child terms with annotated genes: wound healing involved in inflammatory response (14)
Aspect: biological process
Evidence codes: IEA electronic annotation; ISO sequence orthology; ISS sequence or structural similarity

Genes annotated directly (9):
- C5 (complement C5): acts upstream of or within, ISO
- Ccr2 (C-C motif chemokine receptor 2): involved in, ISS; ISO
- Cfh (complement factor H): acts upstream of or within, ISO
- Il6 (interleukin 6): involved in, ISO
- Mapk9 (mitogen-activated protein kinase 9): involved in, ISO
- Nfkbiz (NFKB inhibitor zeta): involved in, IEA; ISO
- Tlr3 (toll-like receptor 3): involved in, IEA; ISO
- Tnf (tumor necrosis factor): involved in, IEA; ISO
- Wdr83 (WD repeat domain 83): acts upstream of or within, ISO

Further genes annotated to more specific terms (14):
Abcg2, Ccdc92, Cd44, Cd83, Clec10a, F2r, Filip1l, Hif1a, Hmox1, Il1a, Lrrc25, Pparg, Timp1, Tlr4
